CLK3 (Homo sapiens): relations recorded in curated interaction databases

CLK3 interacts with ACIN1 (IntAct/BioGRID) [PMID 32707033, 33961781]; AHCYL1 (IntAct/BioGRID) [PMID 32707033, 33961781]; AHCYL2 (IntAct/BioGRID) [PMID 28514442, 33961781]; AIP (IntAct/BioGRID) [PMID 32707033]; APEX1 (BioGRID) [PMID 28986522]; APOBEC3D (BioGRID) [PMID 33961781]; APOBEC3F (BioGRID) [PMID 33961781]; APP (BioGRID) [PMID 21832049]; ARFGAP2 (BioGRID) [PMID 35271311]; ARGLU1 (BioGRID) [PMID 33961781]; ASCC3 (HPRD) [PMID 17000644]; ATG101 (BioGRID) [PMID 36736316]; ATXN2 (HPRD) [PMID 17000644]; ATXN2L (HPRD) [PMID 17000644]; BCLAF1 (IntAct/BioGRID) [PMID 23602568, 33961781]; BIVM-ERCC5 (BioGRID) [PMID 36736316]; CARM1 (BioGRID) [PMID 35271311]; CASC3 (BioGRID) [PMID 33961781]; CCDC9 (BioGRID) [PMID 33961781]; CCNT1 (IntAct/BioGRID) [PMID 32707033]; CDC37 (IntAct/BioGRID) [PMID 24189400, 28514442, 32707033, 33961781, 35271311]; CDC42 (BioGRID) [PMID 31871319]; CDK9 (IntAct/BioGRID) [PMID 32707033]; CFAP20 (IntAct/BioGRID) [PMID 32707033]; CHCHD2 (BioGRID) [PMID 33961781].
CLK3 interacts with CHERP (IntAct/BioGRID) [PMID 32296183]; CHMP6 (IntAct/BioGRID) [PMID 32707033]; CHTOP (BioGRID) [PMID 33961781]; CLASRP (IntAct/BioGRID) [PMID 32296183, 32707033]; CLK2 (IntAct/BioGRID/HPRD) [PMID 16189514, 21516116, 25416956, 28514442, 32296183, 33961781 and 1 more]; DAXX (BioGRID) [PMID 33961781]; DDB2 (HPRD) [PMID 17000644]; DDIT4L (IntAct/BioGRID) [PMID 32296183]; EED (BioGRID) [PMID 24457600]; EIF4ENIF1 (BioGRID) [PMID 34133714]; ELAVL2 (IntAct/BioGRID) [PMID 28514442, 33961781]; EPB41L1 (BioGRID) [PMID 33961781]; ERCC5 (BioGRID) [PMID 36736316]; ESR1 (IntAct/BioGRID) [PMID 31527615]; ESR2 (BioGRID) [PMID 29509190]; FAM98A (HPRD) [PMID 17000644]; FKBP5 (IntAct/BioGRID) [PMID 23602568, 28514442, 32707033, 33961781]; GEMIN2 (IntAct/BioGRID) [PMID 28514442]; GPATCH8 (IntAct/BioGRID) [PMID 23602568, 28514442, 32707033, 33961781]; GSPT2 (IntAct/BioGRID) [PMID 28514442, 33961781]; GTF2H1 (BioGRID) [PMID 36736316]; GTF2H3 (BioGRID) [PMID 36736316]; HEXIM1 (IntAct/BioGRID) [PMID 32707033]; HIRIP3 (BioGRID) [PMID 36736316]; HNRNPC (IntAct/BioGRID) [PMID 23602568, 33961781].
CLK3 interacts with HNRNPCL1 (BioGRID) [PMID 33961781]; HNRNPCL2 (BioGRID) [PMID 33961781]; HNRNPR (BioGRID) [PMID 34133714]; HNRNPUL2 (BioGRID) [PMID 33961781]; HOXB6 (IntAct/BioGRID) [PMID 25416956, 32296183]; HOXB7 (IntAct/BioGRID) [PMID 25416956, 32296183]; HOXC4 (IntAct/BioGRID) [PMID 32296183]; HSP90AA1 (IntAct/BioGRID) [PMID 22939624, 28514442, 32707033, 33961781]; HSP90AB1 (IntAct/BioGRID) [PMID 22939624, 28514442, 32707033]; HSP90AB3P (IntAct/BioGRID) [PMID 28514442, 33961781]; HSP90AB4P (IntAct/BioGRID) [PMID 32707033]; INCA1 (IntAct/BioGRID) [PMID 32296183]; JMJD6 (IntAct/BioGRID) [PMID 28514442, 32707033, 33961781]; KPNA1 (IntAct/BioGRID) [PMID 23602568]; KPNA2 (BioGRID) [PMID 23602568]; KPNA6 (IntAct/BioGRID) [PMID 32707033]; KPNB1 (IntAct/BioGRID) [PMID 23602568]; KRTAP10-3 (BioGRID) [PMID 25416956]; LARP1 (IntAct/BioGRID) [PMID 23602568, 32707033]; LARP1B (BioGRID) [PMID 33961781]; LARP4B (BioGRID) [PMID 33961781]; LARP7 (IntAct/BioGRID) [PMID 32707033]; LBR (IntAct/BioGRID) [PMID 23602568, 32707033]; LBX1 (HPRD) [PMID 17000644]; LIN28A (BioGRID) [PMID 33961781].
CLK3 interacts with LNX1 (IntAct/BioGRID) [PMID 32296183]; LRPAP1 (HPRD) [PMID 17000644]; LRRC1 (IntAct/BioGRID) [PMID 23602568, 28514442, 32707033, 33961781]; LUC7L (IntAct/BioGRID) [PMID 26186194, 28514442, 33961781]; LUC7L2 (IntAct/BioGRID) [PMID 26186194, 28514442, 33961781]; LYAR (BioGRID) [PMID 33961781]; MAGT1 (IntAct/BioGRID) [PMID 30021884]; MCAT (HPRD) [PMID 17000644]; MCM3 (IntAct/BioGRID) [PMID 32707033]; MEIS1 (HPRD) [PMID 17000644]; MEPCE (IntAct/BioGRID) [PMID 28514442, 32707033, 33961781]; MLLT1 (BioGRID) [PMID 36736316]; MOV10 (BioGRID) [PMID 22658674]; MRPS18B (IntAct/BioGRID) [PMID 32707033]; MRPS23 (IntAct/BioGRID) [PMID 32707033]; MRPS31 (IntAct/BioGRID) [PMID 32707033]; MRPS34 (IntAct/BioGRID) [PMID 32707033]; MRPS35 (IntAct/BioGRID) [PMID 32707033]; MYC (BioGRID) [PMID 35013218]; NCBP1 (IntAct/BioGRID) [PMID 32707033]; NCOR2 (HPRD) [PMID 17000644]; NEDD4 (BioGRID) [PMID 19953087]; NEIL1 (BioGRID) [PMID 33961781]; NKAPD1 (IntAct/BioGRID) [PMID 28514442, 33961781]; NKAPL (IntAct/BioGRID) [PMID 32296183].
CLK3 interacts with NRDC (IntAct/BioGRID) [PMID 28514442]; NUFIP2 (HPRD) [PMID 17000644]; NUP42 (BioGRID) [PMID 33961781]; NXF1 (IntAct/BioGRID) [PMID 32296183]; OAS2 (IntAct/BioGRID) [PMID 25416956, 31515488, 32296183]; OGDH (HPRD) [PMID 17000644]; PABPC1 (IntAct/BioGRID) [PMID 23602568]; PABPC4 (IntAct/BioGRID) [PMID 23602568]; PABPC5 (BioGRID) [PMID 33961781]; PAIP1 (BioGRID) [PMID 33961781]; PAIP2B (BioGRID) [PMID 33961781]; PBXIP1 (HPRD) [PMID 17000644]; PDCD11 (BioGRID) [PMID 33961781]; PLD3 (IntAct/BioGRID) [PMID 32707033]; PLEKHA4 (BioGRID) [PMID 31091453]; PML (HPRD) [PMID 17000644]; PNN (IntAct/BioGRID) [PMID 28514442, 33961781, 36736316]; POLDIP3 (IntAct/BioGRID) [PMID 32707033]; PPHLN1 (IntAct/BioGRID) [PMID 28514442, 33961781]; PPIG (IntAct/BioGRID) [PMID 28514442, 33961781]; PRMT1 (IntAct/BioGRID) [PMID 23602568, 32707033]; PRMT5 (IntAct/BioGRID) [PMID 23455924]; PRNP (BioGRID) [PMID 36543142]; PRP4K (BioGRID) [PMID 33961781]; PRPF38B (IntAct/BioGRID) [PMID 28514442, 33961781].
CLK3 interacts with PSME3 (IntAct/BioGRID) [PMID 23602568, 28514442, 32707033, 33961781, 35271311, 36736316]; PSME3IP1 (IntAct/BioGRID) [PMID 23602568, 28514442, 32707033, 33961781]; PTBP3 (BioGRID) [PMID 33961781]; PTCD3 (IntAct/BioGRID) [PMID 32707033]; PUF60 (BioGRID) [PMID 33961781]; PURG (BioGRID) [PMID 33961781]; RAD18 (BioGRID) [PMID 31076518]; RBBP6 (IntAct/BioGRID) [PMID 23602568, 28514442, 32460013, 33961781]; RBM15 (BioGRID) [PMID 33961781]; RBM33 (HPRD) [PMID 17000644]; RBM39 (BioGRID) [PMID 28302793]; RBMX (IntAct/BioGRID) [PMID 25416956]; RBMXL1 (BioGRID) [PMID 33961781]; RBMY1A1 (IntAct/BioGRID) [PMID 25416956]; RBMY1F (IntAct/BioGRID) [PMID 25416956]; RBMY1J (IntAct/BioGRID) [PMID 25416956]; RC3H2 (BioGRID) [PMID 30209976]; RHOA (BioGRID) [PMID 31871319]; RLF (HPRD) [PMID 17000644]; RNF151 (BioGRID) [PMID 33961781]; RNF8 (IntAct/BioGRID) [PMID 32296183]; RNPS1 (IntAct/BioGRID) [PMID 32296183, 32707033, 33961781]; RPS27A (BioGRID) [PMID 33961781]; RRP1 (IntAct/BioGRID) [PMID 32707033]; RRP1B (BioGRID) [PMID 33961781].
CLK3 interacts with RSRP1 (IntAct/BioGRID/HPRD) [PMID 16189514, 25416956, 31515488, 32296183]; SAFB2 (IntAct/BioGRID) [PMID 28514442]; SAG (IntAct/BioGRID) [PMID 32296183]; SAP18 (BioGRID) [PMID 33961781]; SCRIB (IntAct/BioGRID) [PMID 23602568, 28514442, 32707033, 33961781]; SDCBP (IntAct/BioGRID) [PMID 25416956, 32296183]; SFN (IntAct) [PMID 36931259]; SH2B2 (IntAct/BioGRID) [PMID 32296183]; SH3KBP1 (BioGRID) [PMID 33961781]; SIRT1 (IntAct/BioGRID) [PMID 28514442, 33961781]; SLAMF7 (IntAct/BioGRID) [PMID 21988832]; SLTM (BioGRID) [PMID 33961781]; SNIP1 (IntAct/BioGRID) [PMID 26186194, 28514442, 32296183, 33961781]; SNRNP35 (IntAct/BioGRID) [PMID 32296183]; SNRNP70 (IntAct/BioGRID) [PMID 28514442, 29802200, 33961781]; SNRPC (BioGRID) [PMID 33961781]; SPATS2 (BioGRID) [PMID 33961781]; SPATS2L (BioGRID) [PMID 33961781]; SRPK1 (IntAct/BioGRID) [PMID 32707033]; SRPK2 (IntAct/BioGRID) [PMID 23602568, 25416956, 32707033, 33961781, 34133714]; SRRM1 (BioGRID) [PMID 33961781]; SRRM2 (IntAct/BioGRID) [PMID 23602568, 28514442, 32707033, 33961781]; SRRT (BioGRID) [PMID 33961781]; SRSF1 (IntAct/BioGRID) [PMID 28514442, 33961781, 34133714]; SRSF10 (IntAct/BioGRID) [PMID 28514442, 32296183, 33961781].
CLK3 interacts with SRSF11 (BioGRID) [PMID 33961781]; SRSF12 (IntAct/BioGRID) [PMID 28514442, 33961781]; SRSF3 (IntAct/BioGRID) [PMID 32296183, 33961781]; SRSF4 (BioGRID) [PMID 33961781]; SRSF5 (BioGRID) [PMID 33961781]; SRSF6 (BioGRID) [PMID 33961781]; SRSF7 (IntAct/BioGRID) [PMID 23602568, 33961781]; SRSF8 (IntAct/BioGRID) [PMID 28514442, 32296183, 33961781, 34133714]; STUB1 (IntAct/BioGRID) [PMID 32707033]; SUMO2 (HPRD) [PMID 17000644]; SUMO3 (IntAct) [PMID 17000644]; SUV39H1 (IntAct/BioGRID) [PMID 23455924]; TERF1 (BioGRID) [PMID 20811636]; TERF2 (BioGRID) [PMID 20811636]; THRAP3 (IntAct/BioGRID) [PMID 23602568, 33961781]; TINF2 (IntAct/BioGRID) [PMID 21044950]; TIPARP (BioGRID) [PMID 35439318]; TNIP2 (BioGRID) [PMID 27609421]; TNPO3 (IntAct/BioGRID) [PMID 23602568, 28514442, 32707033, 33961781, 35271311]; TOMM40 (HPRD) [PMID 17000644]; TOPORS (IntAct/BioGRID) [PMID 28514442, 33961781]; TP53 (IntAct/BioGRID) [PMID 23602568]; TRA2A (IntAct/BioGRID) [PMID 23602568, 26186194, 28514442, 32707033, 33961781]; TRA2B (IntAct/BioGRID) [PMID 23602568, 32296183, 32707033, 33961781, 34133714]; TRIM25 (BioGRID) [PMID 29117863].
CLK3 interacts with TSR1 (HPRD) [PMID 17000644]; U2AF2 (IntAct/BioGRID) [PMID 28514442, 33961781]; UBE2I (BioGRID) [PMID 34133714]; UBE2O (IntAct/BioGRID) [PMID 28514442, 32707033, 33961781]; UBR5 (IntAct/BioGRID) [PMID 32707033]; USP11 (BioGRID) [PMID 23602568, 33567341]; USP13 (BioGRID) [PMID 32453420]; USP7 (IntAct/BioGRID) [PMID 23602568]; USP9X (IntAct/BioGRID) [PMID 23602568, 32707033]; USP9Y (IntAct/BioGRID) [PMID 28514442, 33961781]; VIRMA (IntAct/BioGRID) [PMID 28514442, 33961781]; YBX2 (BioGRID) [PMID 33961781]; YTHDC1 (IntAct/BioGRID) [PMID 28514442, 33961781]; YWHAB (IntAct/BioGRID) [PMID 28514442, 33961781]; YWHAE (IntAct) [PMID 36931259]; YWHAG (IntAct/BioGRID/HPRD) [PMID 15324660, 17353931, 28514442, 32707033, 33961781]; YWHAH (IntAct/BioGRID) [PMID 26496610, 28514442, 32707033, 33961781]; YWHAQ (IntAct/BioGRID) [PMID 28514442, 33961781]; YWHAZ (IntAct/BioGRID) [PMID 26496610, 28514442, 33961781]; ZC3H11A (BioGRID) [PMID 33961781]; ZC3H13 (IntAct/BioGRID) [PMID 28514442, 33961781]; ZC3H14 (BioGRID) [PMID 33961781]; ZC3H18 (IntAct/BioGRID) [PMID 28514442, 29298432, 33961781]; ZFR (BioGRID) [PMID 33961781]; ZNF263 (IntAct/BioGRID) [PMID 25416956].
CLK3 interacts with ZNF346 (BioGRID) [PMID 33961781]; ZNF473 (IntAct/BioGRID) [PMID 32296183]; ZNF638 (IntAct/BioGRID) [PMID 28514442, 33961781]; ZNF777 (IntAct/BioGRID) [PMID 32296183]; ZNF835 (IntAct/BioGRID) [PMID 32296183]; ZRANB1 (BioGRID) [PMID 35944360].